# single-stranded DNA 5'-3' DNA exonuclease activity

Organism: Nakaseomyces glabratus CBS 138
Source: Gene Ontology annotations
Aspect: molecular function
Evidence codes: IEA electronic annotation

Catalysis of the sequential cleavage of nucleotides (such as mononucleotides or dinucleotides) from a free 5' terminus of a single-stranded DNA molecule.

Genes annotated directly (2):
- CAGL0K11506g: enables, IEA
- CAGL0M05577g: enables, IEA

Identifier: GO:0045145
Parent terms: is a single-stranded DNA exodeoxyribonuclease activity; is a 5'-3' DNA exonuclease activity
